# RNA polymerase transcription factor SL1 complex

Organism: Drosophila melanogaster
Source: Gene Ontology annotations
Aspect: cellular component
Evidence codes: IBA biological aspect of ancestor; IDA direct assay

A RNA polymerase I-specific transcription factor complex that contains the TATA-box-binding protein (TBP) and at least three TBP-associated factors including proteins known in mammals as TAFI110, TAFI63 and TAFI48.

Genes annotated directly (3):
- TAF1C-like (TATA box-binding protein-associated factor RNA polymerase I subunit C-like): part of, IDA PMID:24436420
- udd (under-developed): part of, IDA PMID:24436420
- TAF1B (TATA box-binding protein-associated factor RNA polymerase I subunit B): part of, IDA PMID:24436420; IBA

Identifier: GO:0005668
Synonyms: selectivity factor SL1 complex; TIF-IB
Parent terms: is a RNA polymerase I transcription regulator complex
